GO term: L-ascorbic acid transmembrane transporter activity
Species: Homo sapiens
Database: Gene Ontology annotations
Description: Enables the transfer of L-ascorbate from one side of a membrane to the other. L-ascorbate, (2R)-2-[(1S)-1,2-dihydroxyethyl]-4-hydroxy-5-oxo-2,5-dihydrofuran-3-olate, is vitamin C and has co-factor and anti-oxidant activities in many species.
Identifier: GO:0015229
Synonyms: L-ascorbate transporter activity; vitamin C transporter activity
Parent terms: is a monosaccharide transmembrane transporter activity; is a carboxylic acid transmembrane transporter activity; is a vitamin transmembrane transporter activity
Aspect: molecular function
Evidence codes: IBA biological aspect of ancestor; IDA direct assay; IEA electronic annotation; TAS traceable author statement

Genes annotated directly (2):
- SLC23A1 (solute carrier family 23 member 1): enables, IDA PMID:10631088; IDA PMID:11895172; IDA PMID:18247577; IDA (occurs in intestine) PMID:18417304; 4 more
- SLC23A2 (solute carrier family 23 member 2): enables, IDA PMID:10471399; IDA PMID:10631088; IDA PMID:18247577; IDA (occurs in intestine) PMID:18417304; 4 more
